Organism: Mus musculus
Source: Mouse Genome Informatics, Mammalian Phenotype annotations of single-gene genotypes

Genes whose perturbation gives this phenotype (26):
- Arpc1b (actin related protein 2/3 complex, subunit 1B): Arpc1b<tm1a(EUCOMM)Wtsi>/Arpc1b<tm1a(EUCOMM)Wtsi>
- C9orf72 (C9orf72, member of C9orf72-SMCR8 complex): C9orf72<tm1.1Eggn>/C9orf72<tm1.1Eggn> PMID:27412785
- Cd22 (CD22 antigen): Cd22<m5Btlr>/Cd22<m5Btlr>
- Cog6 (component of oligomeric golgi complex 6): Cog6<tm1a(EUCOMM)Wtsi>/Cog6<tm1a(EUCOMM)Wtsi>
- Dcaf15 (DDB1 and CUL4 associated factor 15): Dcaf15<tm1a(EUCOMM)Hmgu>/Dcaf15<tm1a(EUCOMM)Hmgu>
- Diaph1 (diaphanous related formin 1): Diaph1<m3Btlr>/Diaph1<m3Btlr>
- Dph6 (diphthamine biosynthesis 6): Dph6<tm1a(KOMP)Wtsi>/Dph6<tm1a(KOMP)Wtsi>
- Duoxa2 (dual oxidase maturation factor 2): Duoxa2<tm1b(KOMP)Wtsi>/Duoxa2<tm1b(KOMP)Wtsi>
- Foxn4 (forkhead box N4): Foxn4<em1(IMPC)Ccpcz>/Foxn4<+>
- Hbs1l (Hbs1-like (S. cerevisiae)): Hbs1l<tm1a(KOMP)Wtsi>/Hbs1l<tm1a(KOMP)Wtsi>
- Krt1 (keratin 1): Krt1<em1(IMPC)Ccpcz>/Krt1<em1(IMPC)Ccpcz>
- Lair1 (leukocyte-associated Ig-like receptor 1): Lair1<tm1.1Jco>/Lair1<tm1.1Jco> PMID:22156345
- Ltn1 (listerin E3 ubiquitin protein ligase 1): Ltn1<tm1b(EUCOMM)Hmgu>/Ltn1<tm1b(EUCOMM)Hmgu>
- Mmp20 (matrix metallopeptidase 20 (enamelysin)): Mmp20<em1(IMPC)Ccpcz>/Mmp20<em1(IMPC)Ccpcz>
- Ncf2 (neutrophil cytosolic factor 2): Ncf2<tm1b(EUCOMM)Wtsi>/Ncf2<+> PMID:28471497
- Nup210 (nucleoporin 210): Nup210<tm1b(EUCOMM)Hmgu>/Nup210<tm1b(EUCOMM)Hmgu> PMID:30323813
- Pax5 (paired box 5): Pax5<m3Btlr>/Pax5<m3Btlr>
- Pik3r1 (phosphoinositide-3-kinase regulatory subunit 1): Pik3r1<m1Btlr>/Pik3r1<m1Btlr>
- Sack1h (scaffolding CK1 anchoring protein H): Fam83h<em1(IMPC)Ccpcz>/Fam83h<em1(IMPC)Ccpcz>
- Siglecg (sialic acid binding Ig-like lectin G): Siglecg<m2Btlr>/Siglecg<m2Btlr>
- Sik3 (SIK family kinase 3): Sik3<tm1a(EUCOMM)Hmgu>/Sik3<tm1a(EUCOMM)Hmgu>
- Spred1 (sprouty protein with EVH-1 domain 1, related sequence): Spred1<em1(IMPC)Ccpcz>/Spred1<em1(IMPC)Ccpcz>
- Tap1 (transporter 1, ATP-binding cassette, sub-family B (MDR/TAP)): Tap1<m1Btlr>/Tap1<m1Btlr>
- Themis (thymocyte selection associated): Themis<m3Btlr>/Themis<m3Btlr>
- Zap70 (zeta-chain (TCR) associated protein kinase): Zap70<m7Btlr>/Zap70<m7Btlr>
- Zscan10 (zinc finger and SCAN domain containing 10): Zscan10<Gt(285B6)1.1Cmhd>/Zscan10<Gt(285B6)1.1Cmhd> PMID:25111779

Further genes annotated to more specific terms (7):
Cttnbp2 Pepd Il27 Bach2 Pclaf Arhgef1 Gmds

Phenotype: increased CD4-positive, CD25-positive, alpha-beta regulatory T cell number
a greater number of the CD4-positive, CD25-positive T cell subset which regulates overall immune responses as well as the responses of other T cell subsets through direct cell-cell contact and cytokine release
Identifier: MP:0010168
Synonyms: increased CD4-positive, CD25-positive, alpha-beta regulatory T lymphocyte number; increased CD4-positive, CD25-positive, alpha-beta regulatory T-cell number; increased CD4-positive, CD25-positive, alpha-beta regulatory T-lymphocyte number; increased CD4-positive, CD25-positive, alpha-beta Treg number
Parent terms: is a increased regulatory T cell number; is a increased CD4-positive, alpha-beta T cell number; is a abnormal CD4-positive, CD25-positive, alpha-beta regulatory T cell number
Child terms with annotated genes: increased memory CD4-positive, CD25-positive, alpha-beta regulatory T cell number (9); increased KLRG1-positive CD4-positive, CD25-positive, alpha-beta regulatory T cell number (7)
